Relations of Homo sapiens CUL7 in curated interaction databases, through Pathway Commons

CUL7 interacts with AAAS (BioGRID) [PMID 24711643]; ABCB1 (BioGRID) [PMID 24711643]; ABL1 (IntAct) [PMID 17474147]; ACAT1 (BioGRID) [PMID 24711643]; ACIN1 (BioGRID) [PMID 24711643]; ACLY (BioGRID) [PMID 24711643]; ACSL3 (BioGRID) [PMID 24711643]; ACTA1 (BioGRID) [PMID 24711643]; ACTBL2 (BioGRID) [PMID 24711643]; ACTN1 (BioGRID) [PMID 24711643]; ACTN4 (BioGRID) [PMID 24711643]; ACTR2 (BioGRID) [PMID 24711643]; ACTR3 (BioGRID) [PMID 24711643]; ADAR (BioGRID) [PMID 24711643]; AFDN (BioGRID) [PMID 24711643]; AGO3 (BioGRID) [PMID 31343991]; AGO4 (BioGRID) [PMID 33961781]; AHCY (BioGRID) [PMID 24711643]; AHNAK (BioGRID) [PMID 24711643]; ALYREF (BioGRID) [PMID 24711643]; AMBRA1 (BioGRID) [PMID 25499913]; ANKRA2 (IntAct/BioGRID) [PMID 25752541]; ANPEP (BioGRID) [PMID 31343991]; ANXA1 (BioGRID) [PMID 24711643]; ANXA2 (BioGRID) [PMID 24711643].
CUL7 interacts with ANXA5 (BioGRID) [PMID 24711643]; APEX2 (IntAct/BioGRID) [PMID 28514442]; APMAP (BioGRID) [PMID 24711643]; APOA1 (BioGRID) [PMID 31343991]; APOB (BioGRID) [PMID 31343991]; APOBEC3C (BioGRID) [PMID 31343991]; APP (BioGRID) [PMID 24711643]; APRT (BioGRID) [PMID 24711643]; ARF1 (DIP/BioGRID) [PMID 21572988, 24711643]; ARGLU1 (BioGRID) [PMID 24711643, 31343991]; ARHGAP32 (BioGRID) [PMID 31343991]; ARHGDIA (BioGRID) [PMID 24711643]; ARPC1A (BioGRID) [PMID 24711643]; ARPC2 (BioGRID) [PMID 24711643]; ARPC3 (BioGRID) [PMID 24711643]; ASB2 (BioGRID) [PMID 21119685]; ATAD3A (BioGRID) [PMID 24711643]; ATAD3C (BioGRID) [PMID 31343991]; ATF1 (BioGRID) [PMID 24711643]; ATIC (BioGRID) [PMID 24711643]; ATP1A1 (BioGRID) [PMID 24711643]; ATP2A2 (BioGRID) [PMID 24711643]; ATP5F1A (BioGRID) [PMID 24711643]; ATP5F1B (BioGRID) [PMID 24711643, 31343991]; ATP5PB (BioGRID) [PMID 24711643].
CUL7 interacts with ATP5PO (BioGRID) [PMID 24711643]; ATP6V1A (BioGRID) [PMID 24711643]; AURKB (BioGRID) [PMID 24711643]; AZGP1 (BioGRID) [PMID 31343991]; BAG2 (BioGRID) [PMID 24711643]; BAG6 (BioGRID) [PMID 24711643]; BAZ1B (BioGRID) [PMID 24711643]; BCLAF1 (BioGRID) [PMID 24711643]; BOP1 (BioGRID) [PMID 24711643]; BPTF (BioGRID) [PMID 24711643]; BRD1 (BioGRID) [PMID 31753913]; BRIX1 (BioGRID) [PMID 24711643]; BRPF3 (BioGRID) [PMID 31753913]; C1QBP (BioGRID) [PMID 24711643]; CAD (BioGRID) [PMID 24711643]; CADPS (BioGRID) [PMID 31343991]; CALD1 (BioGRID) [PMID 24711643]; CALM1 (BioGRID) [PMID 33961781, 35271311]; CALM2 (BioGRID) [PMID 33961781, 35271311]; CALM3 (BioGRID) [PMID 33961781, 35271311]; CALR (BioGRID) [PMID 24711643]; CAMK2D (IntAct) [PMID 29426014]; CAMK4 (BioGRID) [PMID 31343991]; CANX (BioGRID) [PMID 24711643]; CAPZA1 (BioGRID) [PMID 24711643].
CUL7 interacts with CAPZA2 (BioGRID) [PMID 24711643]; CAPZB (BioGRID) [PMID 24711643]; CASQ2 (IntAct/BioGRID) [PMID 26186194, 28514442, 33961781]; CAV3 (BioGRID) [PMID 31343991]; CAVIN1 (BioGRID) [PMID 31343991]; CBR1 (BioGRID) [PMID 24711643]; CBX1 (BioGRID) [PMID 24711643]; CBX3 (BioGRID) [PMID 24711643]; CBX5 (BioGRID) [PMID 24711643]; CCDC183 (BioGRID) [PMID 33961781]; CCDC8 (DIP/BioGRID) [PMID 21572988, 24711643, 25752541, 31343991]; CCN1 (BioGRID) [PMID 24711643]; CCND1 (BioGRID) [PMID 17205132]; CCT2 (DIP/BioGRID) [PMID 21572988, 24711643]; CCT3 (DIP/BioGRID) [PMID 21572988, 24711643]; CCT4 (BioGRID) [PMID 24711643]; CCT5 (BioGRID) [PMID 24711643]; CCT6A (DIP/BioGRID) [PMID 21572988, 24711643]; CCT6B (DIP) [PMID 21572988]; CCT7 (DIP/BioGRID) [PMID 21572988, 24711643]; CCT8 (BioGRID) [PMID 24711643]; CD74 (BioGRID) [PMID 31343991]; CDC14A (IntAct/BioGRID) [PMID 27880917]; CDC37 (BioGRID) [PMID 31343991]; CDC5L (BioGRID) [PMID 24711643].
CUL7 interacts with CDK1 (BioGRID) [PMID 24711643]; CDKN2AIPNL (BioGRID) [PMID 31343991]; CECR2 (BioGRID) [PMID 31753913]; CENPF (BioGRID) [PMID 24711643]; CEP250 (BioGRID) [PMID 23443559]; CETN1 (IntAct/BioGRID) [PMID 28514442, 33961781]; CFAP43 (BioGRID) [PMID 31343991]; CFL1 (BioGRID) [PMID 24711643, 31343991]; CHCHD1 (BioGRID) [PMID 32877691]; CHCHD3 (BioGRID) [PMID 24711643]; CHD1 (BioGRID) [PMID 24711643]; CHD4 (BioGRID) [PMID 24711643]; CHTOP (BioGRID) [PMID 31343991]; CIT (BioGRID) [PMID 24711643]; CIZ1 (BioGRID) [PMID 24711643]; CKAP4 (BioGRID) [PMID 24711643, 31343991]; CKB (BioGRID) [PMID 24711643]; CLIC1 (BioGRID) [PMID 24711643]; CLTC (BioGRID) [PMID 24711643]; COL27A1 (BioGRID) [PMID 31343991]; COMMD1 (BioGRID) [PMID 21778237]; COPA (BioGRID) [PMID 24711643]; CORO1C (BioGRID) [PMID 24711643]; COX5A (BioGRID) [PMID 24711643]; CPSF1 (BioGRID) [PMID 24711643].
CUL7 interacts with CPSF6 (BioGRID) [PMID 24711643]; CPSF7 (BioGRID) [PMID 24711643]; CRKL (BioGRID) [PMID 24711643]; CS (BioGRID) [PMID 24711643]; CSNK2A1 (BioGRID) [PMID 24711643]; CSNK2B (BioGRID) [PMID 24711643]; CST9L (BioGRID) [PMID 31343991]; CSTF2 (BioGRID) [PMID 24711643]; CSTF3 (BioGRID) [PMID 24711643]; CTBP2 (BioGRID) [PMID 30585266]; CTDNEP1 (BioGRID) [PMID 31343991]; CTNNA1 (BioGRID) [PMID 31343991]; CUL1 (IntAct/DIP) [PMID 21145461, 21572988]; CUL2 (DIP) [PMID 21572988]; CUL3 (BioGRID) [PMID 35563538]; CUL9 (BioGRID) [PMID 15964813, 17229476, 17332328, 31343991, 33705438, 33961781]; D2HGDH (BioGRID) [PMID 33961781]; DARS1 (BioGRID) [PMID 24711643]; DAZAP1 (BioGRID) [PMID 24711643]; DCAF8L1 (BioGRID) [PMID 31343991]; DDB1 (BioGRID) [PMID 24711643]; DDOST (BioGRID) [PMID 24711643]; DDX1 (BioGRID) [PMID 24711643]; DDX17 (BioGRID) [PMID 24711643]; DDX18 (BioGRID) [PMID 24711643].
CUL7 interacts with DDX21 (BioGRID) [PMID 24711643]; DDX23 (BioGRID) [PMID 24711643]; DDX27 (BioGRID) [PMID 24711643]; DDX39B (BioGRID) [PMID 24711643]; DDX3X (BioGRID) [PMID 24711643]; DDX42 (BioGRID) [PMID 24711643]; DDX46 (BioGRID) [PMID 24711643]; DDX47 (BioGRID) [PMID 24711643]; DDX5 (BioGRID) [PMID 24711643]; DDX50 (BioGRID) [PMID 24711643]; DDX56 (BioGRID) [PMID 24711643]; DDX6 (BioGRID) [PMID 24711643]; DEK (BioGRID) [PMID 24711643]; DGKG (BioGRID) [PMID 33961781]; DHCR7 (BioGRID) [PMID 24711643]; DHX15 (BioGRID) [PMID 24711643]; DHX16 (BioGRID) [PMID 24711643]; DHX9 (BioGRID) [PMID 24711643]; DIABLO (BioGRID) [PMID 31343991]; DIMT1 (BioGRID) [PMID 31343991]; DKC1 (BioGRID) [PMID 24711643]; DNAJA1 (BioGRID) [PMID 31343991]; DNAJA3 (BioGRID) [PMID 31343991]; DNAJB11 (BioGRID) [PMID 24711643]; DNAJC7 (BioGRID) [PMID 24711643].
CUL7 interacts with DOCK6 (BioGRID) [PMID 31343991]; DRG1 (BioGRID) [PMID 24711643]; DSG2 (BioGRID) [PMID 24711643]; DSP (BioGRID) [PMID 24711643]; DYNC1H1 (BioGRID) [PMID 24711643]; EBNA1BP2 (BioGRID) [PMID 24711643]; ECHS1 (BioGRID) [PMID 24711643, 33961781]; EEF1A1 (BioGRID) [PMID 24711643]; EEF1AKMT3 (BioGRID) [PMID 33961781]; EEF1B2 (BioGRID) [PMID 24711643]; EEF1D (BioGRID) [PMID 24711643]; EEF1G (BioGRID) [PMID 24711643]; EFTUD2 (BioGRID) [PMID 24711643]; EIF2S2 (BioGRID) [PMID 31343991]; EIF3M (BioGRID) [PMID 31343991]; EIF4A1 (BioGRID) [PMID 24711643]; EIF4A3 (BioGRID) [PMID 24711643]; EIF4G1 (BioGRID) [PMID 24711643]; EIF4H (BioGRID) [PMID 24711643]; EIF5A (BioGRID) [PMID 24711643]; EIF5A2 (BioGRID) [PMID 31343991]; EIF5B (BioGRID) [PMID 31343991]; EIF6 (BioGRID) [PMID 24711643]; ELAVL1 (BioGRID) [PMID 24711643]; EMC1 (BioGRID) [PMID 24711643].
CUL7 interacts with EMD (BioGRID) [PMID 24711643]; ENO1 (BioGRID) [PMID 24711643]; EPB41L3 (BioGRID) [PMID 31343991]; EPHA7 (IntAct/BioGRID) [PMID 35384245, 36736316]; EPPK1 (BioGRID) [PMID 24711643]; EPRS1 (BioGRID) [PMID 24711643]; ERCC6 (BioGRID) [PMID 22032989]; ERLIN1 (BioGRID) [PMID 24711643]; ERMN (BioGRID) [PMID 31343991]; ERO1A (BioGRID) [PMID 31343991]; ERP44 (BioGRID) [PMID 24711643]; ETFA (BioGRID) [PMID 24711643]; ETFB (BioGRID) [PMID 24711643]; EWSR1 (BioGRID) [PMID 24711643]; EZHIP (BioGRID) [PMID 31343991]; EZR (BioGRID) [PMID 24711643]; F12 (BioGRID) [PMID 33961781]; FAM184A (BioGRID) [PMID 31343991]; FAR1 (BioGRID) [PMID 31343991]; FASN (BioGRID) [PMID 24711643]; FBL (BioGRID) [PMID 24711643]; FBLN5 (BioGRID) [PMID 33961781]; FBXO2 (BioGRID) [PMID 21135578]; FBXW5 (BioGRID) [PMID 33961781]; FBXW7 (BioGRID) [PMID 12904573].
CUL7 interacts with FBXW8 (IntAct/DIP/BioGRID/HPRD) [PMID 10531037, 12481031, 16142236, 17205132, 17332328, 17998335 and 7 more]; FEZF1 (BioGRID) [PMID 33961781]; FIGNL2 (BioGRID) [PMID 31343991]; FIP1L1 (BioGRID) [PMID 24711643]; FKBP4 (BioGRID) [PMID 24711643]; FLNA (BioGRID) [PMID 24711643]; FLNB (BioGRID) [PMID 24711643]; FLOT1 (BioGRID) [PMID 24711643]; FLOT2 (BioGRID) [PMID 24711643]; FUBP1 (BioGRID) [PMID 24711643, 31343991]; FUBP3 (BioGRID) [PMID 24711643]; FUS (BioGRID) [PMID 24711643]; FXR1 (BioGRID) [PMID 24711643]; GANAB (BioGRID) [PMID 24711643]; GAPDH (BioGRID) [PMID 24711643]; GAR1 (BioGRID) [PMID 31343991]; GARS1 (BioGRID) [PMID 31343991]; GART (BioGRID) [PMID 24711643]; GCN1 (BioGRID) [PMID 24711643]; GET3 (BioGRID) [PMID 24711643]; GFPT1 (BioGRID) [PMID 31343991]; GLMN (IntAct/BioGRID) [PMID 12904573, 28514442, 31343991, 33961781]; GLO1 (BioGRID) [PMID 24711643]; GLUD1 (BioGRID) [PMID 24711643]; GNA13 (BioGRID) [PMID 24711643].
CUL7 interacts with GNL2 (BioGRID) [PMID 24711643]; GNL3 (BioGRID) [PMID 24711643, 31343991]; GOLGA3 (BioGRID) [PMID 31343991]; GOLGB1 (BioGRID) [PMID 24711643]; GOT2 (BioGRID) [PMID 24711643]; GPD2 (BioGRID) [PMID 24711643]; GPI (BioGRID) [PMID 24711643]; GRB10 (IntAct/BioGRID) [PMID 31980649]; GRN (BioGRID) [PMID 24711643]; GSN (BioGRID) [PMID 24711643]; GSTP1 (BioGRID) [PMID 24711643]; GTPBP2 (BioGRID) [PMID 31343991]; GTPBP4 (BioGRID) [PMID 24711643]; H1-1 (BioGRID) [PMID 31343991]; H1-10 (BioGRID) [PMID 24711643]; H1-4 (BioGRID) [PMID 24711643]; H2AC18 (BioGRID) [PMID 24711643]; H2AC19 (BioGRID) [PMID 24711643]; H2AC21 (BioGRID) [PMID 24711643]; H2AZ2 (BioGRID) [PMID 24711643]; H2BC15 (BioGRID) [PMID 24711643]; H2BC21 (BioGRID) [PMID 24711643, 29507117]; H3-5 (BioGRID) [PMID 31343991]; H3C13 (BioGRID) [PMID 24711643]; H3C14 (BioGRID) [PMID 24711643].
CUL7 interacts with H3C15 (BioGRID) [PMID 24711643]; H4C1 (BioGRID) [PMID 24711643]; H4C11 (BioGRID) [PMID 24711643]; H4C12 (BioGRID) [PMID 24711643]; H4C13 (BioGRID) [PMID 24711643]; H4C14 (BioGRID) [PMID 24711643]; H4C15 (BioGRID) [PMID 24711643]; H4C16 (BioGRID) [PMID 24711643]; H4C2 (BioGRID) [PMID 24711643]; H4C3 (BioGRID) [PMID 24711643]; H4C4 (BioGRID) [PMID 24711643]; H4C5 (BioGRID) [PMID 24711643]; H4C6 (BioGRID) [PMID 24711643]; H4C8 (BioGRID) [PMID 24711643]; H4C9 (BioGRID) [PMID 24711643]; HACD3 (BioGRID) [PMID 24711643, 31343991]; HADHA (BioGRID) [PMID 24711643]; HADHB (BioGRID) [PMID 24711643]; HBA1 (BioGRID) [PMID 24711643]; HBA2 (BioGRID) [PMID 24711643]; HDAC2 (BioGRID) [PMID 24711643, 31343991]; HDAC4 (BioGRID) [PMID 25752541]; HDAC5 (BioGRID) [PMID 25752541]; HEATR1 (BioGRID) [PMID 24711643]; HECTD1 (BioGRID) [PMID 33711283].
CUL7 interacts with HERC5 (BioGRID) [PMID 35671810]; HINT2 (BioGRID) [PMID 24711643]; HLA-A (BioGRID) [PMID 24711643]; HLA-C (BioGRID) [PMID 24711643]; HMGA1 (BioGRID) [PMID 24711643, 31343991]; HNRNPA0 (BioGRID) [PMID 24711643]; HNRNPA1 (BioGRID) [PMID 24711643]; HNRNPA2B1 (BioGRID) [PMID 24711643]; HNRNPA3 (BioGRID) [PMID 24711643]; HNRNPAB (BioGRID) [PMID 24711643]; HNRNPC (BioGRID) [PMID 24711643]; HNRNPD (BioGRID) [PMID 24711643]; HNRNPDL (BioGRID) [PMID 24711643]; HNRNPF (BioGRID) [PMID 24711643]; HNRNPH1 (BioGRID) [PMID 24711643]; HNRNPH2 (BioGRID) [PMID 24711643]; HNRNPH3 (BioGRID) [PMID 24711643, 31343991]; HNRNPK (BioGRID) [PMID 24711643]; HNRNPL (BioGRID) [PMID 24711643]; HNRNPR (BioGRID) [PMID 24711643]; HNRNPU (BioGRID) [PMID 24711643]; HNRNPUL1 (BioGRID) [PMID 24711643]; HNRNPUL2 (BioGRID) [PMID 24711643]; HP1BP3 (BioGRID) [PMID 24711643]; HPRT1 (BioGRID) [PMID 24711643].
CUL7 interacts with HSD17B10 (BioGRID) [PMID 24711643]; HSD17B4 (BioGRID) [PMID 24711643]; HSP90AB1 (BioGRID) [PMID 24711643]; HSP90B1 (BioGRID) [PMID 24711643]; HSPA1L (BioGRID) [PMID 31343991]; HSPA5 (BioGRID) [PMID 24711643]; HSPA9 (BioGRID) [PMID 24711643]; HSPD1 (BioGRID) [PMID 24711643]; HYOU1 (BioGRID) [PMID 24711643]; IARS1 (BioGRID) [PMID 24711643]; IDH3A (BioGRID) [PMID 24711643]; IDH3B (BioGRID) [PMID 24711643]; IGF2BP1 (BioGRID) [PMID 24711643]; IGF2BP3 (BioGRID) [PMID 24711643]; IGLC1 (BioGRID) [PMID 24711643]; IK (BioGRID) [PMID 24711643]; ILF2 (BioGRID) [PMID 24711643]; ILF3 (BioGRID) [PMID 24711643]; IMMT (BioGRID) [PMID 24711643]; IMPDH2 (BioGRID) [PMID 24711643]; INA (BioGRID) [PMID 24711643]; IPO5 (BioGRID) [PMID 24711643]; IQGAP1 (BioGRID) [PMID 24711643]; IRS1 (BioGRID) [PMID 18498745, 29269414]; ITM2C (BioGRID) [PMID 24711643].
CUL7 interacts with JUP (BioGRID) [PMID 24711643]; KCNH1 (BioGRID) [PMID 36717938]; KHDRBS1 (BioGRID) [PMID 24711643]; KHSRP (BioGRID) [PMID 24711643]; KIF1C (BioGRID) [PMID 31343991]; KIF2A (BioGRID) [PMID 31343991]; KIF5B (BioGRID) [PMID 24711643]; KLHL14 (BioGRID) [PMID 33961781]; KLHL2 (IntAct/BioGRID) [PMID 28514442, 33961781]; KLHL28 (IntAct/BioGRID) [PMID 28514442, 33961781]; KPNA2 (BioGRID) [PMID 24711643]; KPNB1 (BioGRID) [PMID 24711643]; KRT14 (BioGRID) [PMID 24711643]; KRT17 (BioGRID) [PMID 24711643]; KRT18 (BioGRID) [PMID 24711643, 31343991]; KRT5 (BioGRID) [PMID 24711643]; KRT6C (BioGRID) [PMID 24711643]; KRT9 (BioGRID) [PMID 31343991]; L3MBTL2 (BioGRID) [PMID 31343991]; LAS1L (BioGRID) [PMID 24711643]; LATS2 (BioGRID) [PMID 24255178]; LBR (BioGRID) [PMID 24711643]; LDHA (BioGRID) [PMID 24711643]; LGALS3BP (IntAct/BioGRID) [PMID 24711643, 28514442, 31343991]; LIMA1 (BioGRID) [PMID 24711643].
CUL7 interacts with LINC01599 (BioGRID) [PMID 31343991]; LMNA (BioGRID) [PMID 24711643]; LMNB1 (BioGRID) [PMID 24711643]; LMNB2 (BioGRID) [PMID 24711643]; LONP1 (BioGRID) [PMID 24711643]; LONRF3 (BioGRID) [PMID 31343991]; LRPPRC (BioGRID) [PMID 24711643]; LRRC59 (BioGRID) [PMID 24711643]; LRWD1 (BioGRID) [PMID 24711643]; LUC7L3 (BioGRID) [PMID 24711643]; MACF1 (BioGRID) [PMID 24711643]; MACROH2A1 (BioGRID) [PMID 24711643]; MACROH2A2 (BioGRID) [PMID 24711643]; MAGEC1 (BioGRID) [PMID 31343991]; MAGIX (BioGRID) [PMID 31343991]; MAGOH (BioGRID) [PMID 31343991]; MAP1A (BioGRID) [PMID 31343991]; MAP1B (BioGRID) [PMID 24711643]; MAP2K2 (BioGRID) [PMID 33961781]; MAP3K3 (BioGRID) [PMID 31343991]; MAP4K1 (BioGRID) [PMID 24362026]; MAPK1 (BioGRID) [PMID 24711643]; MAPK11 (IntAct/BioGRID) [PMID 23602568]; MAPK14 (IntAct/BioGRID) [PMID 23455922, 26186194, 28514442, 33961781]; MAPK6 (BioGRID) [PMID 31343991].
CUL7 interacts with MARS1 (BioGRID) [PMID 24711643]; MATR3 (BioGRID) [PMID 24711643]; MBD3 (BioGRID) [PMID 31343991]; MCM7 (BioGRID) [PMID 24711643]; MDC1 (BioGRID) [PMID 24711643]; MDH2 (BioGRID) [PMID 24711643]; MDN1 (BioGRID) [PMID 24711643]; MEGF10 (IntAct/HPRD) [PMID 12421765, 14681467]; MIF (BioGRID) [PMID 24711643]; MKI67 (BioGRID) [PMID 24711643]; MKLN1 (BioGRID) [PMID 31343991]; MKRN4P (BioGRID) [PMID 31343991]; MMAB (BioGRID) [PMID 24711643]; MRE11 (BioGRID) [PMID 24711643]; MROH7 (BioGRID) [PMID 31343991]; MRPL13 (BioGRID) [PMID 22939629]; MRPL52 (BioGRID) [PMID 22939629]; MRPS15 (BioGRID) [PMID 31343991]; MRPS18B (BioGRID) [PMID 31343991]; MRPS2 (BioGRID) [PMID 31343991]; MRPS31 (BioGRID) [PMID 31343991]; MRPS9 (BioGRID) [PMID 31343991]; MSH3 (BioGRID) [PMID 31343991]; MSH6 (BioGRID) [PMID 31343991]; MT-CO2 (BioGRID) [PMID 24711643].
CUL7 interacts with MTDH (BioGRID) [PMID 22199357]; MTERF3 (BioGRID) [PMID 31343991]; MTHFD1 (BioGRID) [PMID 24711643]; MTNR1A (IntAct/BioGRID) [PMID 26514267]; MTREX (BioGRID) [PMID 31343991]; MYBBP1A (BioGRID) [PMID 24711643]; MYCN (BioGRID) [PMID 35013218]; MYEF2 (BioGRID) [PMID 24711643]; MYO1B (BioGRID) [PMID 24711643]; NAP1L1 (BioGRID) [PMID 24711643]; NAT10 (BioGRID) [PMID 24711643, 31343991]; NCF1C (BioGRID) [PMID 31343991]; NCL (BioGRID) [PMID 24711643]; NCOA5 (BioGRID) [PMID 24711643]; NDUFAF7 (BioGRID) [PMID 31343991]; NDUFS3 (BioGRID) [PMID 24711643]; NEDD8 (BioGRID) [PMID 31343991]; NEXN (BioGRID) [PMID 31343991]; NF2 (BioGRID) [PMID 31343991]; NIFK (BioGRID) [PMID 24711643]; NIPSNAP1 (BioGRID) [PMID 24711643]; NNT (BioGRID) [PMID 24711643]; NOC2L (BioGRID) [PMID 24711643]; NOL11 (BioGRID) [PMID 24711643]; NOL7 (BioGRID) [PMID 24711643].
CUL7 interacts with NOLC1 (BioGRID) [PMID 24711643]; NONO (BioGRID) [PMID 24711643]; NOP2 (BioGRID) [PMID 24711643]; NOP56 (BioGRID) [PMID 24711643]; NOP58 (BioGRID) [PMID 24711643]; NPEPPS (BioGRID) [PMID 24711643]; NPM1 (BioGRID) [PMID 24711643]; NSMF (BioGRID) [PMID 31343991]; NSRP1 (BioGRID) [PMID 31343991]; NSUN5P1 (BioGRID) [PMID 33961781]; NUDC (BioGRID) [PMID 24711643]; NUDT16L1 (BioGRID) [PMID 24711643]; NUDT21 (BioGRID) [PMID 24711643]; NUMA1 (BioGRID) [PMID 24711643]; NUP107 (BioGRID) [PMID 24711643]; NUP155 (BioGRID) [PMID 24711643]; NUP160 (BioGRID) [PMID 24711643]; NUP205 (BioGRID) [PMID 24711643]; NUP210 (BioGRID) [PMID 24711643]; NUP214 (BioGRID) [PMID 24711643]; NUP35 (BioGRID) [PMID 24711643]; NUP43 (BioGRID) [PMID 24711643]; NUP93 (BioGRID) [PMID 24711643]; NUP98 (BioGRID) [PMID 24711643]; OBSL1 (IntAct/DIP/BioGRID) [PMID 21572988, 21737058, 25752541, 31343991].
CUL7 interacts with ODR4 (BioGRID) [PMID 31343991]; OLA1 (BioGRID) [PMID 24711643]; OXA1L (BioGRID) [PMID 31343991]; P4HB (BioGRID) [PMID 24711643]; PA2G4 (BioGRID) [PMID 24711643]; PABPC1 (BioGRID) [PMID 24711643]; PABPC4 (BioGRID) [PMID 24711643]; PAFAH1B3 (BioGRID) [PMID 24711643]; PARP1 (BioGRID) [PMID 24711643]; PCBP1 (BioGRID) [PMID 24711643]; PCBP2 (BioGRID) [PMID 24711643]; PCDHGA3 (BioGRID) [PMID 31343991]; PCMT1 (BioGRID) [PMID 24711643]; PCNA (BioGRID) [PMID 24711643]; PDCD11 (BioGRID) [PMID 24711643]; PDCD5 (DIP) [PMID 21572988]; PDCD6 (BioGRID) [PMID 31343991]; PDIA3 (BioGRID) [PMID 24711643]; PDIA4 (BioGRID) [PMID 24711643]; PDIA6 (BioGRID) [PMID 24711643]; PDLIM1 (BioGRID) [PMID 24711643]; PELP1 (BioGRID) [PMID 24711643]; PES1 (BioGRID) [PMID 24711643]; PFDN5 (DIP) [PMID 21572988]; PFKFB2 (BioGRID) [PMID 31343991].
CUL7 interacts with PFKL (BioGRID) [PMID 24711643]; PFKP (BioGRID) [PMID 24711643]; PFN1 (BioGRID) [PMID 24711643]; PGK1 (BioGRID) [PMID 24711643]; PGRMC1 (BioGRID) [PMID 24711643]; PHB1 (BioGRID) [PMID 24711643]; PHGDH (BioGRID) [PMID 24711643]; PHIP (BioGRID) [PMID 24711643]; PHLDB2 (BioGRID) [PMID 31343991]; PHRF1 (BioGRID) [PMID 31343991]; PIK3C3 (BioGRID) [PMID 31343991]; PIN1 (BioGRID) [PMID 24711643]; PKM (BioGRID) [PMID 24711643]; PLCB3 (BioGRID) [PMID 31343991]; PLD3 (BioGRID) [PMID 24711643]; PLEC (BioGRID) [PMID 24711643, 31343991]; PLEKHA4 (BioGRID) [PMID 31091453]; PLEKHG7 (BioGRID) [PMID 33961781]; PLK1 (BioGRID) [PMID 31343991]; PLXNB3 (IntAct/BioGRID/HPRD) [PMID 12421765]; PNMA2 (BioGRID) [PMID 33961781]; PNN (BioGRID) [PMID 24711643]; POLDIP3 (BioGRID) [PMID 24711643, 31343991]; POLR2A (BioGRID) [PMID 24711643, 30349055]; POLR2E (BioGRID) [PMID 24711643].
CUL7 interacts with PPAN (BioGRID) [PMID 24711643]; PPARD (BioGRID) [PMID 33961781]; PPHLN1 (BioGRID) [PMID 31343991]; PPIA (BioGRID) [PMID 24711643]; PPIB (BioGRID) [PMID 24711643]; PPP1CA (BioGRID) [PMID 24711643]; PPP1CC (BioGRID) [PMID 31343991]; PPP2R1A (BioGRID) [PMID 24711643]; PPP2R5A (BioGRID) [PMID 24711643]; PRDX1 (BioGRID) [PMID 24711643]; PRDX3 (BioGRID) [PMID 24711643]; PRDX6 (BioGRID) [PMID 24711643]; PRKAR1A (BioGRID) [PMID 24711643]; PRKCSH (BioGRID) [PMID 24711643]; PRKDC (BioGRID) [PMID 24711643]; PRMT1 (BioGRID) [PMID 24711643]; PRMT5 (BioGRID) [PMID 24711643]; PRPF19 (BioGRID) [PMID 24711643]; PRPF4 (BioGRID) [PMID 31343991]; PRPF40A (BioGRID) [PMID 24711643]; PRPF6 (BioGRID) [PMID 24711643, 31343991]; PRPF8 (BioGRID) [PMID 24711643]; PRRC2A (BioGRID) [PMID 31343991]; PSIP1 (BioGRID) [PMID 24711643]; PSMA5 (BioGRID) [PMID 24711643].
CUL7 interacts with PSMB1 (BioGRID) [PMID 31343991]; PSMB4 (BioGRID) [PMID 31343991]; PSMC5 (BioGRID) [PMID 24711643]; PSMD11 (BioGRID) [PMID 24711643]; PSMD2 (BioGRID) [PMID 24711643]; PSMD3 (BioGRID) [PMID 31343991]; PSMD4 (BioGRID) [PMID 31343991]; PSMD6 (BioGRID) [PMID 24711643]; PSPC1 (BioGRID) [PMID 24711643]; PTBP1 (BioGRID) [PMID 24711643]; PTCD1 (BioGRID) [PMID 31343991]; PTPRF (BioGRID) [PMID 24711643]; PTPRN2 (BioGRID) [PMID 31343991]; PUF60 (BioGRID) [PMID 24711643]; PURB (BioGRID) [PMID 31343991]; PWP2 (BioGRID) [PMID 24711643]; QARS1 (BioGRID) [PMID 24711643]; RAB10 (BioGRID) [PMID 24711643]; RAB11B (BioGRID) [PMID 24711643]; RAB14 (BioGRID) [PMID 24711643]; RAB1A (BioGRID) [PMID 24711643]; RAB21 (BioGRID) [PMID 24711643]; RAB5B (BioGRID) [PMID 24711643]; RAB5C (BioGRID) [PMID 24711643]; RAB7A (BioGRID) [PMID 24711643].
CUL7 interacts with RAB9A (BioGRID) [PMID 24711643]; RACGAP1 (BioGRID) [PMID 24711643]; RACK1 (BioGRID) [PMID 24711643]; RAD50 (BioGRID) [PMID 24711643]; RAD51B (BIND) [PMID 14595808]; RAE1 (BioGRID) [PMID 24711643]; RALA (BioGRID) [PMID 24711643]; RALY (BioGRID) [PMID 24711643]; RALYL (BioGRID) [PMID 31343991]; RAN (BioGRID) [PMID 24711643]; RANBP2 (BioGRID) [PMID 24711643]; RANGAP1 (BioGRID) [PMID 24711643]; RARA (BioGRID) [PMID 24711643]; RASGEF1C (BioGRID) [PMID 31343991]; RBBP4 (BioGRID) [PMID 24711643, 33961781]; RBM10 (BioGRID) [PMID 24711643]; RBM14 (BioGRID) [PMID 24711643]; RBM15 (BioGRID) [PMID 24711643, 31343991]; RBM15B (BioGRID) [PMID 31343991]; RBM25 (BioGRID) [PMID 24711643]; RBM39 (BioGRID) [PMID 24711643]; RBM4 (BioGRID) [PMID 24711643]; RBM6 (BioGRID) [PMID 31343991]; RBMX (BioGRID) [PMID 24711643]; RBX1 (BIND/BioGRID/HPRD) [PMID 10531037, 12481031, 16142236, 16547496, 23045529, 25752541 and 4 more].
CUL7 interacts with RCC1 (BioGRID) [PMID 24711643]; RCC2 (BioGRID) [PMID 24711643]; RCHY1 (BioGRID) [PMID 34091597]; RCN1 (BioGRID) [PMID 24711643]; RHOJ (BioGRID) [PMID 31871319]; RHOQ (BioGRID) [PMID 31871319]; RIF1 (BioGRID) [PMID 24711643]; RND1 (BioGRID) [PMID 31871319]; RNPS1 (BioGRID) [PMID 24711643]; RPA1 (BioGRID) [PMID 24711643]; RPF2 (BioGRID) [PMID 24711643]; RPL10 (BioGRID) [PMID 24711643]; RPL10A (BioGRID) [PMID 24711643]; RPL11 (BioGRID) [PMID 24711643]; RPL12 (BioGRID) [PMID 24711643]; RPL13 (BioGRID) [PMID 24711643]; RPL14 (BioGRID) [PMID 24711643]; RPL15 (BioGRID) [PMID 24711643]; RPL18 (BioGRID) [PMID 24711643]; RPL19 (BioGRID) [PMID 24711643]; RPL21 (BioGRID) [PMID 24711643]; RPL23 (BioGRID) [PMID 24711643]; RPL23A (BioGRID) [PMID 24711643]; RPL26L1 (BioGRID) [PMID 31343991]; RPL27A (BioGRID) [PMID 24711643].
CUL7 interacts with RPL29 (BioGRID) [PMID 24711643]; RPL3 (BioGRID) [PMID 24711643]; RPL35 (BioGRID) [PMID 24711643]; RPL36 (BioGRID) [PMID 24711643]; RPL6 (BioGRID) [PMID 24711643]; RPL7 (BioGRID) [PMID 24711643]; RPL7A (BioGRID) [PMID 24711643]; RPL7L1 (BioGRID) [PMID 24711643]; RPL8 (BioGRID) [PMID 24711643]; RPL9 (BioGRID) [PMID 24711643]; RPL9P7 (BioGRID) [PMID 24711643]; RPL9P8 (BioGRID) [PMID 24711643]; RPLP0 (BioGRID) [PMID 24711643]; RPLP2 (BioGRID) [PMID 24711643]; RPN2 (BioGRID) [PMID 31343991]; RPS10 (BioGRID) [PMID 24711643]; RPS13 (BioGRID) [PMID 24711643]; RPS14 (BioGRID) [PMID 24711643]; RPS18 (BioGRID) [PMID 24711643]; RPS2 (BioGRID) [PMID 24711643]; RPS25 (BioGRID) [PMID 24711643]; RPS26 (BioGRID) [PMID 24711643]; RPS3 (BioGRID) [PMID 24711643]; RPS3A (BioGRID) [PMID 24711643]; RPS4X (BioGRID) [PMID 24711643].
CUL7 interacts with RPS5 (BioGRID) [PMID 24711643]; RPS6 (BioGRID) [PMID 24711643]; RPS8 (BioGRID) [PMID 24711643]; RPS9 (BioGRID) [PMID 24711643]; RPSA (BioGRID) [PMID 24711643]; RRBP1 (BioGRID) [PMID 24711643]; RRP12 (BioGRID) [PMID 24711643]; RRP15 (BioGRID) [PMID 24711643]; RRP1B (BioGRID) [PMID 24711643]; RRP9 (BioGRID) [PMID 24711643]; RRS1 (BioGRID) [PMID 24711643]; RSL1D1 (BioGRID) [PMID 24711643]; RTCB (BioGRID) [PMID 24711643]; RUVBL1 (BioGRID) [PMID 24711643]; RUVBL2 (BioGRID) [PMID 24711643]; SAFB (BioGRID) [PMID 24711643]; SAFB2 (BioGRID) [PMID 24711643]; SAR1A (BioGRID) [PMID 24711643]; SART1 (BioGRID) [PMID 24711643]; SEC13 (BioGRID) [PMID 31343991]; SEC22B (BioGRID) [PMID 24711643]; SEC23A (BioGRID) [PMID 24711643]; SEC61A1 (BioGRID) [PMID 31343991]; SEPTIN6 (BioGRID) [PMID 31343991]; SERPINH1 (BioGRID) [PMID 24711643].
CUL7 interacts with SETD2 (BioGRID) [PMID 31343991]; SF1 (BioGRID) [PMID 24711643, 31343991]; SF3A1 (BioGRID) [PMID 24711643]; SF3A2 (BioGRID) [PMID 24711643]; SF3A3 (BioGRID) [PMID 24711643]; SF3B1 (BioGRID) [PMID 24711643]; SF3B2 (BioGRID) [PMID 24711643]; SF3B3 (BioGRID) [PMID 24711643, 33961781]; SF3B4 (BioGRID) [PMID 31343991]; SF3B6 (BioGRID) [PMID 24711643]; SFPQ (BioGRID) [PMID 24711643]; SH3BP2 (BioGRID) [PMID 31343991]; SHMT2 (BioGRID) [PMID 24711643]; SIRT7 (BioGRID) [PMID 22586326]; SKP1 (IntAct/DIP/BioGRID/HPRD) [PMID 10531037, 12481031, 17998335, 21572988, 23045529, 27705803 and 3 more]; SLC12A2 (BioGRID) [PMID 24711643]; SLC1A5 (BioGRID) [PMID 24711643]; SLC20A1 (BioGRID) [PMID 24711643]; SLC25A5 (BioGRID) [PMID 24711643, 31343991]; SLC3A2 (BioGRID) [PMID 24711643, 31343991]; SMARCA5 (BioGRID) [PMID 24711643]; SMC1A (BioGRID) [PMID 24711643]; SMC3 (BioGRID) [PMID 24711643]; SMCHD1 (BioGRID) [PMID 24711643]; SMU1 (BioGRID) [PMID 24711643, 29507117].
CUL7 interacts with SND1 (BioGRID) [PMID 24711643]; SNRNP200 (BioGRID) [PMID 24711643]; SNRNP40 (BioGRID) [PMID 24711643]; SNRNP70 (BioGRID) [PMID 24711643]; SNRPA (BioGRID) [PMID 24711643, 31343991]; SNRPA1 (BioGRID) [PMID 24711643]; SNRPB (BioGRID) [PMID 24711643]; SNRPD2 (BioGRID) [PMID 24711643]; SNRPD3 (BioGRID) [PMID 24711643]; SNRPE (BioGRID) [PMID 24711643]; SNW1 (BioGRID) [PMID 24711643]; SNX19 (BioGRID) [PMID 31343991]; SNX33 (BioGRID) [PMID 33961781]; SOHLH1 (BioGRID) [PMID 33961781]; SON (BioGRID) [PMID 24711643]; SOX2 (IntAct/BioGRID) [PMID 23667531]; SP110 (BioGRID) [PMID 31753913]; SPEN (BioGRID) [PMID 24711643]; SPIN2A (BioGRID) [PMID 31343991]; SPINT2 (BioGRID) [PMID 24711643]; SPTBN5 (BioGRID) [PMID 31343991]; SQSTM1 (BioGRID) [PMID 24711643]; SRD5A1 (BioGRID) [PMID 31343991]; SRRM2 (BioGRID) [PMID 24711643]; SRRT (BioGRID) [PMID 24711643].
CUL7 interacts with SRSF1 (BioGRID) [PMID 24711643]; SRSF10 (BioGRID) [PMID 24711643]; SRSF3 (BioGRID) [PMID 24711643]; SRSF6 (BioGRID) [PMID 24711643]; SRSF7 (BioGRID) [PMID 24711643]; SRSF9 (BioGRID) [PMID 24711643, 31343991]; SSRP1 (BioGRID) [PMID 24711643]; SSX2 (IntAct/BioGRID) [PMID 28514442]; SSX2B (IntAct/BioGRID) [PMID 28514442]; STAU1 (BioGRID) [PMID 24711643]; STIP1 (BioGRID) [PMID 24711643]; STK11 (BioGRID) [PMID 33961781]; STK4 (BioGRID) [PMID 29632206, 32252802]; STOML2 (BioGRID) [PMID 24711643]; SUMO1 (BioGRID) [PMID 24711643]; SUPT16H (BioGRID) [PMID 24711643]; SUPT5H (BioGRID) [PMID 24711643]; SUPT6H (BioGRID) [PMID 24711643]; SURF4 (BioGRID) [PMID 24711643]; SWSAP1 (BioGRID) [PMID 33961781]; SYNCRIP (BioGRID) [PMID 24711643]; SYNE1 (BioGRID) [PMID 24711643]; SYNE2 (BioGRID) [PMID 24711643]; SYT2 (BioGRID) [PMID 31343991]; TAF15 (BioGRID) [PMID 24711643].
CUL7 interacts with TAGLN2 (BioGRID) [PMID 24711643]; TARDBP (BioGRID) [PMID 24711643]; TARS1 (BioGRID) [PMID 24711643]; TBC1D3 (BioGRID) [PMID 23029530]; TBL3 (BioGRID) [PMID 24711643, 31343991]; TCOF1 (BioGRID) [PMID 24711643]; TCP1 (BioGRID) [PMID 24711643]; TECR (BioGRID) [PMID 24711643]; TEX10 (BioGRID) [PMID 24711643]; TFAM (BioGRID) [PMID 24711643]; TFB1M (BioGRID) [PMID 31343991]; TFG (BioGRID) [PMID 24711643]; TFRC (BioGRID) [PMID 24711643]; THOC2 (BioGRID) [PMID 24711643]; THRAP3 (BioGRID) [PMID 24711643]; TIAL1 (BioGRID) [PMID 24711643]; TIMM50 (BioGRID) [PMID 24711643, 31343991]; TJP1 (BioGRID) [PMID 24711643]; TK1 (BioGRID) [PMID 31343991]; TLN1 (BioGRID) [PMID 24711643]; TMED9 (BioGRID) [PMID 24711643]; TMEM59 (BioGRID) [PMID 24711643]; TMOD3 (BioGRID) [PMID 24711643]; TMPO (BioGRID) [PMID 24711643, 31343991]; TNPO1 (BioGRID) [PMID 24711643].
CUL7 interacts with TOP1 (BioGRID) [PMID 24711643]; TOP2A (BioGRID) [PMID 24711643]; TOP2B (BioGRID) [PMID 24711643]; TOR1A (BioGRID) [PMID 24711643]; TP53 (IntAct/BioGRID) [PMID 16547496, 16875676, 17229476, 17298945, 17332328, 17942889 and 16 more]; TPI1 (BioGRID) [PMID 24711643]; TPM3 (BioGRID) [PMID 24711643]; TPM4 (BioGRID) [PMID 31343991]; TPP1 (BioGRID) [PMID 31343991]; TPR (BioGRID) [PMID 24711643]; TRAP1 (BioGRID) [PMID 24711643]; TRIM25 (BioGRID) [PMID 24711643]; TRIM28 (BioGRID) [PMID 24711643]; TRIM66 (BioGRID) [PMID 31753913]; TRIM67 (BioGRID) [PMID 36215168]; TRIP13 (DIP) [PMID 21572988]; TRPS1 (BioGRID) [PMID 31343991]; TRUB2 (BioGRID) [PMID 31343991]; TTC9C (BioGRID) [PMID 33961781]; TTN (BioGRID) [PMID 24711643]; TUBA1B (BioGRID) [PMID 24711643]; TUBA1C (BioGRID) [PMID 31343991]; TUBA4A (BioGRID) [PMID 24711643]; TUBB2B (BioGRID) [PMID 24711643]; TUBB4B (BioGRID) [PMID 24711643].
CUL7 interacts with TUBB6 (BioGRID) [PMID 24711643]; TUFM (BioGRID) [PMID 24711643]; TULP3 (BioGRID) [PMID 33187986]; TUT7 (BioGRID) [PMID 31343991]; TXNDC5 (BioGRID) [PMID 24711643]; U2AF1 (BioGRID) [PMID 24711643]; U2AF2 (BioGRID) [PMID 24711643]; U2SURP (BioGRID) [PMID 24711643]; UBA1 (BioGRID) [PMID 24711643]; UBC (BioGRID) [PMID 24711643]; UBE2M (BioGRID) [PMID 21946088]; UBTF (BioGRID) [PMID 24711643]; UBXN6 (BioGRID) [PMID 33961781]; UCHL1 (BioGRID) [PMID 24711643]; UNC5D (BioGRID) [PMID 31343991]; UPP1 (BioGRID) [PMID 33961781]; USP39 (BioGRID) [PMID 24711643]; USP40 (BioGRID) [PMID 31343991]; USP5 (BioGRID) [PMID 31343991]; UTP23 (BioGRID) [PMID 33961781]; VBP1 (DIP) [PMID 21572988]; VCP (BioGRID) [PMID 23383273, 24711643]; VTN (IntAct/BioGRID) [PMID 24711643, 28514442, 33961781]; WDR1 (BioGRID) [PMID 31343991]; WDR18 (BioGRID) [PMID 24711643].
CUL7 interacts with WDR3 (BioGRID) [PMID 24711643]; WDR36 (BioGRID) [PMID 24711643]; WDR43 (BioGRID) [PMID 24711643]; WDR75 (BioGRID) [PMID 24711643]; XRCC1 (BioGRID) [PMID 24711643]; XRCC5 (BioGRID) [PMID 24711643]; XRCC6 (BioGRID) [PMID 24711643]; XRN2 (BioGRID) [PMID 24711643]; YBX1 (BioGRID) [PMID 24711643]; YES1 (BioGRID) [PMID 24711643]; YWHAB (BioGRID) [PMID 24711643, 31343991]; YWHAE (BioGRID) [PMID 24711643]; YWHAG (BioGRID) [PMID 24711643]; YWHAQ (BioGRID) [PMID 24711643]; YWHAZ (BioGRID) [PMID 24711643]; ZC2HC1C (BioGRID) [PMID 33961781]; ZC3H11A (BioGRID) [PMID 24711643]; ZC3H14 (BioGRID) [PMID 24711643]; ZC3H18 (BioGRID) [PMID 31343991]; ZFC3H1 (IntAct/BioGRID) [PMID 28514442]; ZFR (BioGRID) [PMID 24711643]; ZKSCAN8 (BioGRID) [PMID 33961781]; ZNF263 (IntAct/BioGRID) [PMID 28514442, 33961781]; ZNF326 (BioGRID) [PMID 24711643]; ZNF408 (IntAct/BioGRID) [PMID 28514442, 33961781].
CUL7 interacts with ZNF638 (BioGRID) [PMID 24711643]; ZNF669 (IntAct/BioGRID) [PMID 28514442, 33961781]; ZNF839 (BioGRID) [PMID 31343991]; ZRANB1 (BioGRID) [PMID 33853758, 35944360]; ZRANB2 (BioGRID) [PMID 31343991].
CUL7 is in a complex with ANKRA2 (CORUM) [PMID 25752541]; CCDC8 (IntAct/CORUM) [PMID 14681455, 24793695, 25752541, 31343991]; CUL1 (IntAct) [PMID 14681455, 15520277, 34445249, 34478796, 35982156]; CUL9 (CORUM) [PMID 24793695]; FBXW8 (IntAct/CORUM) [PMID 12481031, 14681455, 15520277, 24793695, 34445249, 34478796 and 1 more]; OBSL1 (IntAct/CORUM) [PMID 14681455, 21572988, 24793695, 25752541, 31343991]; RBX1 (IntAct/CORUM) [PMID 12481031, 14681455, 15520277, 24793695, 34445249, 34478796 and 1 more]; SKP1 (IntAct/CORUM) [PMID 12481031, 14681455, 15520277, 34445249, 34478796, 35982156]; TP53 (CORUM) [PMID 24793695].